Relations of Homo sapiens F13A1 in curated interaction databases, through Pathway Commons

F13A1 interacts with ANXA7 (IntAct/BioGRID) [PMID 21900206]; APBB1 (IntAct) [PMID 24284412]; ASB13 (IntAct) [PMID 32814053]; CDCA4 (IntAct) [PMID 32814053]; CDKN1A (IntAct/BioGRID) [PMID 21900206]; CMTM3 (IntAct) [PMID 32814053]; EGFL8 (IntAct) [PMID 32814053]; ESRP1 (IntAct) [PMID 32814053]; F13B (BioGRID/HPRD) [PMID 2491853, 8905624]; F2 (HPRD) [PMID 9546612]; FAM163A (IntAct) [PMID 32814053]; FGA (BioGRID/HPRD) [PMID 10956659]; FGG (HPRD) [PMID 8905624]; FN1 (BioGRID/HPRD) [PMID 8905624]; HSPB1 (IntAct/DIP/BioGRID) [PMID 7915282, 23397142]; IL16 (IntAct) [PMID 32814053]; KLHL20 (IntAct) [PMID 32814053]; LGALS9C (IntAct) [PMID 32814053]; NUDT21 (IntAct/BioGRID) [PMID 21900206]; PABIR3 (IntAct) [PMID 32814053]; PLEK (IntAct) [PMID 19722192]; POLR2E (IntAct) [PMID 32814053]; PPP1R21 (IntAct) [PMID 32814053]; PRKN (BioGRID) [PMID 35256949, 35509820]; PTK2 (IntAct/BioGRID) [PMID 21900206, 36736316].
F13A1 interacts with RFFL (IntAct) [PMID 32814053]; SERPINF2 (HPRD) [PMID 10958788]; SGSM1 (IntAct) [PMID 32814053]; SH3GL2 (IntAct/BioGRID) [PMID 21900206]; TCAP (IntAct) [PMID 32814053]; TIMM17B (IntAct) [PMID 32814053]; TK1 (IntAct/BioGRID) [PMID 21900206]; TMTC1 (IntAct) [PMID 32814053]; TSPAN2 (IntAct) [PMID 32814053]; UFD1 (IntAct/BioGRID) [PMID 21900206]; WWOX (IntAct) [PMID 32814053]; ZHX1-C8orf76 (IntAct) [PMID 32814053].
F13A1 is in a complex with F13B (IntAct) [PMID 12524220, 14681455, 27363989].